PMC6369536-LSA-2018-00228 TableS4.xlsx-Summary aKG Effect DEG Lists-143B RMA Process 86 DEGs Included Exclusively In Up Rho 0 Rho Enhanced
Homo sapiens, Enrichr library Rummagene signatures

Study: PMC6369536
Set type: gene sets mined from supplementary tables of open-access papers
Resource: https://rummagene.com/

Labelled up (78):
- CHST11 (carbohydrate sulfotransferase 11)
- XYLT1 (xylosyltransferase 1)
- ZNF407 (zinc finger protein 407)
- SEMA7A (semaphorin 7A (JohnMiltonHagen blood group))
- CLN8 (CLN8 transmembrane ER and ERGIC protein)
- SLCO5A1 (solute carrier organic anion transporter family member 5A1)
- DCAF13 (DDB1 and CUL4 associated factor 13)
- NIPAL4 (NIPA like domain containing 4)
- HMGA2 (high mobility group AT-hook 2)
- SUN3 (Sad1 and UNC84 domain containing 3)
- ZNF451 (zinc finger protein 451)
- ADAMTS6 (ADAM metallopeptidase with thrombospondin type 1 motif 6)
- VSTM4 (V-set and transmembrane domain containing 4)
- GABRE (gamma-aminobutyric acid type A receptor subunit epsilon)
- SMIM13 (small integral membrane protein 13)
- EFNB2 (ephrin B2)
- FN1 (fibronectin 1)
- NEDD9 (neural precursor cell expressed, developmentally down-regulated 9)
- ADAMTS5 (ADAM metallopeptidase with thrombospondin type 1 motif 5)
- XKRX (XK related X-linked)
- PALM2AKAP2 (PALM2 and AKAP2 fusion)
- PLPP4 (phospholipid phosphatase 4)
- SMAD7 (SMAD family member 7)
- JARID2 (jumonji and AT-rich interaction domain containing 2)
- TGFB2 (transforming growth factor beta 2)
- DLG1 (discs large MAGUK scaffold protein 1)
- ARHGAP32 (Rho GTPase activating protein 32)
- DLC1 (DLC1 Rho GTPase activating protein)
- SPHK1 (sphingosine kinase 1)
- LRRC15 (leucine rich repeat containing 15)
- COL22A1 (collagen type XXII alpha 1 chain)
- ABCA1 (ATP binding cassette subfamily A member 1)
- CLK4 (CDC like kinase 4)
- FAM174B (family with sequence similarity 174 member B)
- GREM1 (gremlin 1, DAN family BMP antagonist)
- PER2 (period circadian regulator 2)
- LAMA4 (laminin subunit alpha 4)
- GART (phosphoribosylglycinamide formyltransferase, phosphoribosylglycinamide synthetase, phosphoribosylaminoimidazole synthetase)
- MBOAT2 (membrane bound glycerophospholipid O-acyltransferase 2)
- TBX3 (T-box transcription factor 3)
- SPATS2L (spermatogenesis associated serine rich 2 like)
- ADAMTS1 (ADAM metallopeptidase with thrombospondin type 1 motif 1)
- KBTBD11 (kelch repeat and BTB domain containing 11)
- PARVA (parvin alpha)
- PRKDC (protein kinase, DNA-activated, catalytic subunit)
- UNC5D (unc-5 netrin receptor D)
- FAP (fibroblast activation protein alpha)
- MICALL1 (MICAL like 1)
- PAPPA (pappalysin 1)
- PPP1R12B (protein phosphatase 1 regulatory subunit 12B)
- SRGAP1 (SLIT-ROBO Rho GTPase activating protein 1)
- EPG5 (ectopic P-granules 5 autophagy tethering factor)
- STK17B (serine/threonine kinase 17b)
- FOSL2 (FOS like 2, AP-1 transcription factor subunit)
- DCC (DCC netrin 1 receptor)
- VASN (vasorin)
- WNT7A (Wnt family member 7A)
- HAS2 (hyaluronan synthase 2)
- ATP10A (ATPase phospholipid transporting 10A (putative))
- COL5A3 (collagen type V alpha 3 chain)
- SERPINE1 (serpin family E member 1)
- MRTFA (myocardin related transcription factor A)
- COL7A1 (collagen type VII alpha 1 chain)
- MICAL2 (microtubule associated monooxygenase, calponin and LIM domain containing 2)
- SLIT2 (slit guidance ligand 2)
- PTHLH (parathyroid hormone like hormone)
- KIF1A (kinesin family member 1A)
- BMP2 (bone morphogenetic protein 2)
- UNC5B (unc-5 netrin receptor B)
- VGLL3 (vestigial like family member 3)
- LBH (LBH regulator of Wnt signaling pathway)
- PTPRF (protein tyrosine phosphatase receptor type F)
- ALCAM (activated leukocyte cell adhesion molecule)
- NFATC2 (nuclear factor of activated T cells 2)
- SOWAHC (sosondowah ankyrin repeat domain family member C)
- NOX4 (NADPH oxidase 4)
- TOR1AIP2 (torsin 1A interacting protein 2)
- DSP (desmoplakin)
